microRNA set: regulation of membrane potential (GO:0042391)
Species: Homo sapiens
Database: miEAA, GO Annotations indirect mature

microRNAs (711):
hsa-miR-130b-5p, hsa-miR-4524b-5p, hsa-miR-4279, hsa-miR-6735-5p, hsa-miR-5588-5p, hsa-miR-4676-5p, hsa-miR-30e-5p, hsa-miR-4418, hsa-miR-4753-3p, hsa-miR-6514-3p, hsa-miR-3191-3p, hsa-miR-4524a-3p, hsa-miR-6783-3p, hsa-miR-382-3p, hsa-miR-5197-3p, hsa-miR-3926, hsa-miR-8085, hsa-miR-8064, hsa-miR-4662b, hsa-miR-6791-5p, hsa-miR-10a-5p, hsa-miR-92a-3p, hsa-miR-6811-5p, hsa-miR-1260a, hsa-miR-765,
hsa-miR-3134, hsa-miR-497-3p, hsa-miR-4632-5p, hsa-miR-1238-3p, hsa-miR-4687-5p, hsa-miR-3617-5p, hsa-miR-5589-3p, hsa-miR-6862-5p, hsa-miR-4441, hsa-miR-6742-3p, hsa-miR-4254, hsa-miR-8081, hsa-miR-329-3p, hsa-miR-1205, hsa-miR-4311, hsa-miR-4755-5p, hsa-miR-181d-3p, hsa-miR-3651, hsa-miR-505-3p, hsa-miR-9-5p, hsa-miR-23a-5p, hsa-miR-5196-5p, hsa-miR-3663-5p, hsa-miR-4329, hsa-miR-134-5p,
hsa-miR-4423-5p, hsa-miR-7110-3p, hsa-miR-6089, hsa-miR-922, hsa-miR-6767-3p, hsa-miR-15b-5p, hsa-miR-142-3p, hsa-miR-6818-5p, hsa-miR-493-5p, hsa-miR-4638-5p, hsa-miR-3681-3p, hsa-miR-3153, hsa-miR-3178, hsa-miR-6128, hsa-miR-615-5p, hsa-miR-514b-5p, hsa-miR-708-5p, hsa-miR-203a-3p, hsa-miR-4696, hsa-miR-8073, hsa-miR-4739, hsa-miR-676-3p, hsa-miR-1291, hsa-miR-365b-5p, hsa-miR-567,
hsa-miR-548d-3p, hsa-miR-7855-5p, hsa-miR-607, hsa-miR-503-5p, hsa-miR-5684, hsa-miR-17-5p, hsa-miR-5186, hsa-miR-4446-3p, hsa-miR-520f-5p, hsa-miR-4728-5p, hsa-miR-3613-3p, hsa-miR-4758-5p, hsa-miR-6843-3p, hsa-miR-1286, hsa-miR-873-5p, hsa-miR-3943, hsa-miR-107, hsa-miR-6754-5p, hsa-miR-507, hsa-miR-103a-3p, hsa-miR-4642, hsa-miR-1275, hsa-miR-7106-5p, hsa-miR-558, hsa-miR-548s,
hsa-miR-1247-3p, hsa-miR-3678-3p, hsa-miR-4516, hsa-miR-1-3p, hsa-miR-1226-5p, hsa-miR-133b, hsa-miR-6785-5p, hsa-miR-6860, hsa-miR-3140-3p, hsa-miR-873-3p, hsa-miR-3121-3p, hsa-miR-1321, hsa-miR-98-5p, hsa-miR-548x-3p, hsa-miR-4659a-3p, hsa-miR-6750-5p, hsa-miR-4284, hsa-miR-3160-3p, hsa-miR-5704, hsa-miR-634, hsa-miR-6731-3p, hsa-miR-3177-5p, hsa-miR-6733-5p, hsa-miR-1910-3p, hsa-miR-4464,
hsa-miR-3924, hsa-miR-5683, hsa-miR-1277-5p, hsa-miR-6515-5p, hsa-miR-3183, hsa-miR-181a-5p, hsa-miR-498-5p, hsa-miR-6887-3p, hsa-miR-5681a, hsa-miR-548ah-3p, hsa-miR-326, hsa-miR-1185-1-3p, hsa-miR-8076, hsa-miR-3185, hsa-miR-548aj-3p, hsa-miR-6077, hsa-miR-4470, hsa-miR-2053, hsa-miR-6728-3p, hsa-miR-1909-3p, hsa-miR-8485, hsa-miR-199a-5p, hsa-miR-1253, hsa-miR-4801, hsa-miR-3187-5p,
hsa-miR-4693-3p, hsa-miR-4698, hsa-miR-766-3p, hsa-miR-181b-3p, hsa-miR-582-3p, hsa-miR-6889-3p, hsa-miR-6797-5p, hsa-miR-4290, hsa-miR-6734-3p, hsa-miR-216b-5p, hsa-miR-34a-5p, hsa-miR-122b-5p, hsa-miR-30d-5p, hsa-miR-421, hsa-miR-5011-5p, hsa-miR-6778-3p, hsa-miR-548h-3p, hsa-miR-147a, hsa-miR-32-3p, hsa-miR-6757-3p, hsa-miR-5582-3p, hsa-miR-939-3p, hsa-miR-552-3p, hsa-miR-6746-5p, hsa-miR-7150,
hsa-miR-7852-3p, hsa-miR-424-3p, hsa-miR-214-5p, hsa-miR-6788-5p, hsa-miR-1304-5p, hsa-miR-766-5p, hsa-miR-4423-3p, hsa-miR-6885-5p, hsa-miR-7705, hsa-miR-192-5p, hsa-miR-6878-5p, hsa-miR-34b-5p, hsa-miR-548aq-3p, hsa-miR-4665-5p, hsa-miR-3188, hsa-miR-4420, hsa-miR-6811-3p, hsa-miR-6775-3p, hsa-miR-4778-3p, hsa-miR-520d-5p, hsa-miR-6499-5p, hsa-miR-339-5p, hsa-miR-6512-3p, hsa-miR-6511b-5p, hsa-miR-4521,
hsa-miR-4692, hsa-miR-557, hsa-miR-6822-5p, hsa-miR-943, hsa-miR-4257, hsa-miR-770-5p, hsa-miR-1295b-3p, hsa-miR-4528, hsa-miR-144-3p, hsa-miR-6511a-5p, hsa-miR-3945, hsa-miR-4748, hsa-miR-4492, hsa-miR-6808-5p, hsa-miR-25-3p, hsa-miR-26a-2-3p, hsa-miR-1224-3p, hsa-miR-4314, hsa-miR-6884-5p, hsa-miR-4307, hsa-miR-603, hsa-miR-195-5p, hsa-miR-5585-3p, hsa-miR-1307-3p, hsa-miR-218-5p,
hsa-miR-4432, hsa-miR-16-5p, hsa-miR-4697-5p, hsa-miR-6853-5p, hsa-miR-1273h-5p, hsa-miR-367-3p, hsa-miR-3119, hsa-miR-513c-5p, hsa-miR-6892-3p, hsa-miR-892a, hsa-miR-6864-5p, hsa-miR-6828-5p, hsa-miR-4710, hsa-miR-328-5p, hsa-miR-3192-5p, hsa-miR-100-3p, hsa-miR-1251-3p, hsa-miR-4524b-3p, hsa-miR-619-5p, hsa-miR-4799-3p, hsa-miR-5581-3p, hsa-miR-548g-3p, hsa-miR-6130, hsa-miR-28-5p, hsa-miR-7111-3p,
hsa-miR-1285-3p, hsa-miR-508-5p, hsa-miR-6881-3p, hsa-miR-6845-3p, hsa-miR-6803-3p, hsa-miR-5584-5p, hsa-miR-3646, hsa-miR-550b-2-5p, hsa-miR-6730-5p, hsa-miR-6847-3p, hsa-miR-148a-3p, hsa-miR-4486, hsa-miR-6506-5p, hsa-miR-148b-3p, hsa-miR-4768-3p, hsa-miR-520a-5p, hsa-miR-6895-5p, hsa-miR-6890-3p, hsa-miR-6715b-5p, hsa-miR-206, hsa-miR-548u, hsa-miR-5589-5p, hsa-miR-18a-5p, hsa-miR-2355-3p, hsa-miR-4281,
hsa-miR-1226-3p, hsa-miR-522-5p, hsa-miR-550a-3-5p, hsa-miR-1260b, hsa-miR-216b-3p, hsa-miR-383-3p, hsa-miR-4731-3p, hsa-miR-4438, hsa-miR-211-5p, hsa-miR-4514, hsa-miR-3612, hsa-miR-6088, hsa-miR-6760-3p, hsa-miR-4723-3p, hsa-miR-9-3p, hsa-miR-6779-3p, hsa-miR-3667-3p, hsa-miR-448, hsa-miR-509-3-5p, hsa-miR-660-3p, hsa-miR-3164, hsa-miR-759, hsa-miR-449c-5p, hsa-miR-5703, hsa-miR-5003-3p,
hsa-miR-6873-3p, hsa-miR-653-3p, hsa-miR-1288-3p, hsa-miR-1238-5p, hsa-miR-548au-3p, hsa-miR-3689c, hsa-miR-4446-5p, hsa-miR-30b-5p, hsa-miR-6890-5p, hsa-let-7g-3p, hsa-miR-4735-5p, hsa-miR-190a-3p, hsa-miR-30a-5p, hsa-miR-4662a-5p, hsa-miR-4512, hsa-miR-6799-5p, hsa-miR-4480, hsa-miR-3179, hsa-miR-6790-5p, hsa-miR-509-5p, hsa-miR-7160-5p, hsa-miR-4313, hsa-miR-6887-5p, hsa-miR-96-5p, hsa-miR-4793-3p,
hsa-miR-6856-5p, hsa-miR-1825, hsa-miR-3126-5p, hsa-miR-5001-5p, hsa-miR-3118, hsa-miR-6765-5p, hsa-miR-6758-5p, hsa-miR-7160-3p, hsa-miR-7111-5p, hsa-miR-514a-5p, hsa-miR-4471, hsa-miR-335-3p, hsa-miR-6741-3p, hsa-miR-524-5p, hsa-miR-1295a, hsa-miR-4505, hsa-miR-3162-3p, hsa-miR-4703-3p, hsa-miR-221-5p, hsa-miR-940, hsa-miR-664a-5p, hsa-miR-4756-5p, hsa-miR-338-3p, hsa-let-7f-2-3p, hsa-miR-6131,
hsa-miR-329-5p, hsa-miR-644a, hsa-miR-335-5p, hsa-miR-3689b-3p, hsa-miR-302f, hsa-miR-3156-3p, hsa-miR-6771-3p, hsa-miR-3140-5p, hsa-miR-2682-5p, hsa-miR-5571-3p, hsa-miR-4253, hsa-miR-6795-5p, hsa-miR-330-3p, hsa-miR-9500, hsa-miR-6883-3p, hsa-miR-7151-3p, hsa-miR-4763-3p, hsa-miR-466, hsa-miR-4292, hsa-miR-223-5p, hsa-miR-142-5p, hsa-miR-1207-5p, hsa-miR-4649-3p, hsa-miR-6773-3p, hsa-miR-143-3p,
hsa-miR-3668, hsa-miR-340-5p, hsa-miR-132-3p, hsa-miR-548av-3p, hsa-miR-4666a-5p, hsa-miR-330-5p, hsa-miR-637, hsa-miR-1228-3p, hsa-miR-1250-3p, hsa-miR-3679-3p, hsa-miR-376b-3p, hsa-miR-7703, hsa-miR-3671, hsa-miR-5192, hsa-miR-4695-5p, hsa-miR-6753-5p, hsa-miR-3148, hsa-miR-936, hsa-miR-4487, hsa-miR-374c-5p, hsa-miR-6795-3p, hsa-miR-4524a-5p, hsa-miR-633, hsa-miR-6073, hsa-miR-6769b-3p,
hsa-miR-5787, hsa-miR-15a-3p, hsa-miR-4670-3p, hsa-miR-548j-3p, hsa-miR-6836-3p, hsa-miR-7157-5p, hsa-miR-1273h-3p, hsa-miR-3139, hsa-miR-4672, hsa-miR-6870-5p, hsa-miR-1278, hsa-miR-432-3p, hsa-miR-15a-5p, hsa-miR-6780a-3p, hsa-miR-26a-5p, hsa-miR-192-3p, hsa-miR-7843-5p, hsa-miR-2467-5p, hsa-miR-6875-5p, hsa-miR-4699-3p, hsa-miR-30b-3p, hsa-miR-7109-5p, hsa-miR-6873-5p, hsa-miR-3675-3p, hsa-miR-7161-5p,
hsa-miR-3202, hsa-miR-5197-5p, hsa-miR-6124, hsa-miR-6765-3p, hsa-miR-617, hsa-miR-4712-5p, hsa-miR-3937, hsa-miR-6505-5p, hsa-miR-4511, hsa-miR-548ae-3p, hsa-miR-3133, hsa-miR-4533, hsa-miR-4691-3p, hsa-miR-3190-5p, hsa-miR-105-5p, hsa-miR-4286, hsa-miR-26a-1-3p, hsa-miR-376a-3p, hsa-miR-450a-1-3p, hsa-miR-93-3p, hsa-miR-6133, hsa-miR-5001-3p, hsa-miR-4447, hsa-miR-4255, hsa-miR-4434,
hsa-miR-6771-5p, hsa-miR-4452, hsa-miR-6127, hsa-miR-7853-5p, hsa-miR-548bb-3p, hsa-miR-6794-3p, hsa-miR-1208, hsa-miR-6879-5p, hsa-miR-4673, hsa-miR-4770, hsa-miR-6722-3p, hsa-miR-3171, hsa-miR-1911-3p, hsa-miR-762, hsa-miR-7704, hsa-miR-30c-1-3p, hsa-miR-328-3p, hsa-miR-1268a, hsa-miR-3941, hsa-miR-5010-5p, hsa-miR-7977, hsa-miR-542-3p, hsa-miR-6501-5p, hsa-miR-6129, hsa-miR-215-5p,
hsa-miR-4436b-3p, hsa-miR-3690, hsa-miR-124-3p, hsa-miR-6720-5p, hsa-miR-525-5p, hsa-miR-4772-3p, hsa-miR-296-3p, hsa-miR-6807-5p, hsa-miR-3622a-5p, hsa-miR-6817-3p, hsa-miR-6748-3p, hsa-miR-4658, hsa-miR-4425, hsa-miR-1296-5p, hsa-miR-4723-5p, hsa-miR-4426, hsa-miR-188-3p, hsa-miR-297, hsa-miR-573, hsa-miR-656-3p, hsa-miR-6802-3p, hsa-miR-7113-3p, hsa-miR-4732-5p, hsa-miR-641, hsa-miR-6501-3p,
hsa-miR-4496, hsa-miR-377-5p, hsa-miR-8059, hsa-miR-4443, hsa-miR-488-3p, hsa-miR-6721-5p, hsa-miR-4659b-3p, hsa-miR-1225-3p, hsa-miR-4790-3p, hsa-miR-2467-3p, hsa-miR-92b-5p, hsa-miR-128-3p, hsa-miR-1305, hsa-miR-6749-3p, hsa-miR-6780a-5p, hsa-miR-6829-3p, hsa-miR-363-3p, hsa-miR-4510, hsa-miR-6893-5p, hsa-miR-6792-3p, hsa-miR-3190-3p, hsa-miR-6868-3p, hsa-miR-205-5p, hsa-miR-141-5p, hsa-miR-4786-3p,
hsa-miR-612, hsa-miR-1343-3p, hsa-miR-548o-3p, hsa-miR-6883-5p, hsa-miR-7845-5p, hsa-miR-331-3p, hsa-miR-615-3p, hsa-miR-101-3p, hsa-miR-1182, hsa-miR-133a-3p, hsa-miR-580-5p, hsa-miR-4472, hsa-miR-6731-5p, hsa-miR-3147, hsa-miR-6864-3p, hsa-miR-646, hsa-miR-455-3p, hsa-miR-4747-5p, hsa-miR-4720-5p, hsa-miR-1247-5p, hsa-miR-30c-2-3p, hsa-miR-485-5p, hsa-miR-3065-3p, hsa-miR-3925-3p, hsa-miR-744-3p,
hsa-miR-5006-3p, hsa-miR-92b-3p, hsa-miR-5693, hsa-miR-4269, hsa-miR-661, hsa-miR-548ac, hsa-miR-5690, hsa-miR-1237-5p, hsa-miR-4310, hsa-miR-5698, hsa-miR-5588-3p, hsa-miR-6849-3p, hsa-miR-510-5p, hsa-let-7a-5p, hsa-miR-216a-3p, hsa-miR-6727-3p, hsa-miR-4282, hsa-miR-4482-3p, hsa-miR-6071, hsa-miR-6867-5p, hsa-miR-6814-5p, hsa-miR-4649-5p, hsa-miR-30c-5p, hsa-miR-6848-3p, hsa-miR-182-5p,
hsa-miR-26b-5p, hsa-miR-32-5p, hsa-miR-7154-3p, hsa-miR-129-5p, hsa-miR-8068, hsa-miR-1914-5p, hsa-miR-7-5p, hsa-miR-3689a-3p, hsa-miR-655-3p, hsa-miR-5189-5p, hsa-miR-3163, hsa-miR-4722-5p, hsa-miR-5193, hsa-miR-586, hsa-miR-6504-3p, hsa-miR-670-3p, hsa-miR-451b, hsa-miR-4474-3p, hsa-miR-24-3p, hsa-miR-4498, hsa-miR-497-5p, hsa-miR-6862-3p, hsa-miR-1268b, hsa-miR-2054, hsa-miR-4781-3p,
hsa-miR-4639-3p, hsa-miR-7159-3p, hsa-miR-5004-5p, hsa-miR-552-5p, hsa-miR-548z, hsa-miR-219b-3p, hsa-miR-4525, hsa-miR-1304-3p, hsa-miR-375-3p, hsa-let-7a-2-3p, hsa-miR-7159-5p, hsa-miR-6739-5p, hsa-miR-486-3p, hsa-miR-4717-5p, hsa-miR-10b-5p, hsa-let-7b-5p, hsa-miR-186-5p, hsa-miR-8063, hsa-miR-648, hsa-miR-411-5p, hsa-miR-1827, hsa-miR-4686, hsa-miR-31-3p, hsa-miR-4722-3p, hsa-miR-6729-5p,
hsa-miR-4645-5p, hsa-miR-423-5p, hsa-miR-3149, hsa-miR-5010-3p, hsa-miR-7843-3p, hsa-miR-376c-3p, hsa-miR-183-3p, hsa-miR-6838-5p, hsa-miR-149-3p, hsa-miR-5699-3p, hsa-miR-550a-5p, hsa-miR-6085, hsa-miR-362-3p, hsa-miR-6894-5p, hsa-miR-650, hsa-miR-574-5p, hsa-miR-613, hsa-miR-1323, hsa-miR-152-3p, hsa-miR-1271-3p, hsa-miR-4794, hsa-miR-548am-3p, hsa-miR-7515, hsa-miR-6826-3p, hsa-miR-3692-5p,
hsa-miR-153-5p, hsa-miR-23b-5p, hsa-miR-6825-5p, hsa-miR-2114-5p, hsa-miR-4701-5p, hsa-miR-125b-5p, hsa-miR-365a-5p, hsa-miR-4646-5p, hsa-miR-5586-3p, hsa-miR-5590-3p, hsa-miR-4731-5p, hsa-miR-298, hsa-miR-4647, hsa-miR-625-5p, hsa-miR-4421, hsa-miR-1233-3p, hsa-miR-4270, hsa-miR-3616-3p, hsa-miR-4433b-3p, hsa-miR-1185-2-3p, hsa-miR-511-3p, hsa-miR-204-3p, hsa-miR-885-3p, hsa-miR-6852-5p, hsa-miR-4488,
hsa-miR-4655-5p, hsa-miR-3616-5p, hsa-miR-5689, hsa-miR-2355-5p, hsa-miR-6875-3p, hsa-miR-3688-3p, hsa-miR-6827-5p, hsa-miR-590-3p, hsa-miR-6791-3p, hsa-miR-6747-3p, hsa-miR-199b-5p, hsa-miR-21-5p, hsa-miR-302c-5p, hsa-miR-1976, hsa-miR-1249-5p, hsa-miR-6784-3p, hsa-miR-582-5p, hsa-miR-3672, hsa-miR-181b-2-3p, hsa-miR-4325, hsa-miR-2115-5p, hsa-miR-374a-3p, hsa-miR-4775, hsa-miR-1271-5p, hsa-miR-3659,
hsa-miR-4721, hsa-miR-424-5p, hsa-miR-1303, hsa-miR-6086, hsa-miR-6779-5p, hsa-miR-4691-5p, hsa-miR-1255b-2-3p, hsa-miR-6820-3p, hsa-miR-665, hsa-miR-23b-3p, hsa-miR-3975
